# TBX21 (T-box transcription factor 21)

Organism: Homo sapiens
Source: ChEA3 tissue library, cervix
Content: genes co-expressed with the factor in samples of this tissue

Co-expressed genes (300):
RP11-536C10.1, IGHVII-20-3, ADAM1B, RPS24P13, CRIPTO3, RPS15AP40, RP11-140L24.3, ADORA2A, ELOCP14, ELOCP7, NDUFA5P12, HLA-DRB8, PPP1R2C, MRPS21P1, BOLA2P1, RPL17P3, RP11-665E10.1, ABC7-481722F1.1, MRPS33P2, RP11-163O19.10, AQP7P2, LRRIQ4, NACAP7, CCL17, REG1A,
SLC25A5P2, NRBF2P3, GUCA2A, SNRPD2P1, PDCD5P1, RP11-1099M24.7, AC010492.2, AQP8, RPS17P2, RP11-229M1.2, NRBF2P4, GPA33, ERC2, AKR1B10P2, RP3-525L6.2, ST13P18, PKD2L1, SLC17A4, TLDC2, ACTN2, HTR3B, RPL12P25, RP13-228J13.6, RPS5P2, HMGCS2,
SETP5, DPRXP4, MTND6P18, APOA4, IL2, TLK2P1, PRDM9, RP11-397E7.4, HTR1DP1, TAGLN2P1, MTND4LP30, TH, RPL5P4, RP11-621K7.1, GPR171, RP11-709A23.2, APOOL, HEPACAM2, LAIR2, RP5-966M1.7, ZMAT1, MTCO1P14, RP11-432B6.3, PDCD6IPP1, C3orf49,
PLAAT3, TNFRSF10C, CTD-2015H6.2, PRRG3, RP11-162G10.1, RP11-195B21.3, CTD-2301A4.3, SHC1P2, ADGRG5, PTPRN2, ZNF366, IL22, DTHD1, RP11-435F13.2, RPS26P35, RP11-157G21.2, HS3ST1, RP11-476B13.2, RP11-635N19.2, CAPN8, CCDC126, EEF1A1P8, HNRNPCP1, CARD17P, FABP1,
IL17A, RP11-462B18.1, UBD, ACADL, PMS2P9, TMPRSS13, CCDC197, SLC7A9, GPM6A, TBC1D3I, HMGB1P24, RPS6P25, NCALD, APOBR, RP11-526A4.1, TRBC1, TMEM121B, RP11-153I24.5, AC110926.4, MLANA, REG4, HSP90AA5P, CYP3A43, SULT1C4, PCDH15,
RP11-364M6.1, IGSF11, RPL15P18, SIGLEC11, XAGE1B, HLA-DOB, TLR5, RP11-305M3.2, TMEM255A, S100A7A, CPXM2, SLAMF6, SLITRK2, ATRNL1, CXCR2P1, ZNF812P, RP11-87C12.2, SLC25A41, AOC1, CLEC2D, LGALS4, RP11-631M6.2, RP5-1056L3.3, TIGIT, RP11-466F5.6,
TMEM216, RP5-859M6.1, CSF2, ST3GAL6, CHRNA6, CA1, FASLG, MTND6P9, RP4-597J3.1, ZNF222, DMBT1L1, RP11-687F6.4, ISCA1P1, NAP1L6P, ZNF815P, TESPA1, RP11-215A21.2, RP11-340I6.6, ATF7IP2, IQCF1, GSAP, HMGN2P46, RPL19P11, RP11-9D8.1, NCF1,
BID, SLC9A7P1, RP3-522P13.1, RP3-476K8.4, PIWIL2, RPL7P31, HSPB9, RPF2P1, RPL15P2, FTH1P10, RP11-347C18.1, RPL21P131, DEFA1, GZMA, RP11-69L16.5, RPL24P8, RP11-615I16.1, ABCD2, SFR1, FTH1P4, GMFB, C1QTNF2, AC013404.1, DNASE1L3, CCDC159,
CD1A, RPL23AP48, CD300LG, DIRAS2, TASP1, FUT2BP, LPAR5, RP11-144L1.8, RP11-475C16.1, RP4-706A16.3, PIK3CG, RP11-99A14.1, SLC15A3, SNRNP27, AC008565.1, RPL21P127, EXOC3L2, RP3-340B19.2, FGF22, NFAM1, ISLR2, AIM2, TMPPE, NPHS1, CTB-47B8.1,
BTLA, CTC-484M2.1, ZNF880, AC009950.1, RPL21P112, RPS12P28, SAMD9L, SPRR2D, HIKESHI, ACER1, PLCD1, RPL21P18, HSP90AA2P, OR7D2, RP11-157K17.5, RD3, TIPE2, XKR6, CCSER1, RPL36AP13, RP11-45P15.2, SIRPG, RP11-120B7.1, ICOS, LRP12,
GDNF, ARMCX7P, RPL34P27, ITM2A, BNIP3P28, RP11-608O8.2, CTC-498M16.3, AP003068.18, B3GALT2, WIPF3, FUT6, CA6, GALNT13, SV2C, RSAD2, ZCCHC10, BLOC1S2, FABP4, RP11-694O4.1, ZNF467, ASB4, RPL23AP43, PLAAT4, BATF3, ITIH4,
TMEM163, PSMC3IP, RP11-16E23.4, RPS17P5, CTC-398G3.2, ZNF273, TLR10, CHST9, PRR19, ZNF599, CIBAR1P2, JCHAIN, GGTA1P, HTN3, EIF2S2P5, KIF9, TTC39B, RPL10P15, GABARAPL2, PIGP, CH17-60O17.11, IGHVII-44-2D, RHBG, RPL21P13, LRRC34
